GO term: gated channel activity
Species: Macaca mulatta
Database: Gene Ontology annotations
Description: Enables the transmembrane transfer of a solute by a channel that opens in response to a specific stimulus.
Identifier: GO:0022836
Parent terms: is a channel activity
Child terms with annotated genes: mechanosensitive monoatomic ion channel activity (17); voltage-gated channel activity (166); ligand-gated channel activity (176); temperature-gated ion channel activity (2); osmolarity-sensing monoatomic cation channel activity (3)
Aspect: molecular function
Evidence codes: IEA electronic annotation

Genes annotated directly: enables, IEA (5):
- KCNC1 (potassium voltage-gated channel subfamily C member 1)
- KCNC2 (potassium voltage-gated channel subfamily C member 2)
- KCNC3 (potassium voltage-gated channel subfamily C member 3)
- KCNC4 (potassium voltage-gated channel subfamily C member 4)
- TRPA1 (transient receptor potential cation channel subfamily A member 1)

Further genes annotated to more specific terms (296):
A0A1D5QXE5, ABCC9, ANO1, ANO10, ANO4, ANO5, ANO6, ANO8, ANXA6, AQP6, ASIC1, ASIC2, ASIC3, ASIC4, ASIC5, BEST1, BEST2, BEST3, BEST4, BNIP1, CACHD1, CACNA1A, CACNA1B, CACNA1C, CACNA1D,
CACNA1E, CACNA1F, CACNA1G, CACNA1H, CACNA1I, CACNA1S, CACNA2D1, CACNA2D2, CACNA2D3, CACNA2D4, CACNB1, CACNB2, CACNB3, CACNB4, CACNG1, CACNG2, CACNG3, CACNG4, CACNG5, CACNG7, CACNG8, CALHM1, CALHM3, CATSPER1, CATSPER2,
CATSPER3, CATSPER4, CCDC51, CFTR, CHRNA1, CHRNA10, CHRNA2, CHRNA3, CHRNA4, CHRNA5, CHRNA6, CHRNA7, CHRNA9, CHRNB1, CHRNB2, CHRNB3, CHRNB4, CHRND, CHRNE, CHRNG, CLCA1, CLCA2, CLCA4, CLCN1, CLCN2,
CLCN3, CLCN4, CLCN5, CLCN6, CLCNKB, CNGA1, CNGA2, CNGA3, CNGA4, CNGB3, GABRA1, GABRA2, GABRA3, GABRA4, GABRA5, GABRA6, GABRB1, GABRB2, GABRB3, GABRD, GABRE, GABRG1, GABRG2, GABRG3, GABRP,
GABRQ, GABRR1, GABRR2, GABRR3, GLRA1, GLRA2, GLRA3, GLRA4, GLRB, GPR89A, GRIA1, GRIA2, GRIA3, GRIA4, GRID1, GRID2, GRIK1, GRIK2, GRIK3, GRIK4, GRIK5, GRIN1, GRIN2A, GRIN2B, GRIN2C,
GRIN2D, GRIN3A, GRIN3B, GRM7, HCN1, HCN2, HCN3, HCN4, HTR3A, HTR3B, HTR3C, HTR3E, HVCN1, ITPR1, ITPR2, ITPR3, KCNA1, KCNA10, KCNA2, KCNA3, KCNA4, KCNA5, KCNA6, KCNA7, KCNAB1,
KCNAB2, KCNAB3, KCNB1, KCNB2, KCND1, KCND2, KCND3, KCNE3, KCNE4, KCNE5, KCNF1, KCNG1, KCNG2, KCNG3, KCNG4, KCNH1, KCNH2, KCNH3, KCNH4, KCNH5, KCNH6, KCNH7, KCNH8, KCNIP2, KCNJ1,
KCNJ10, KCNJ11, KCNJ12, KCNJ13, KCNJ14, KCNJ15, KCNJ16, KCNJ2, KCNJ3, KCNJ4, KCNJ5, KCNJ6, KCNJ8, KCNJ9, KCNK1, KCNK10, KCNK12, KCNK13, KCNK16, KCNK17, KCNK18, KCNK2, KCNK3, KCNK4, KCNK5,
KCNK6, KCNK7, KCNK9, KCNMA1, KCNMB1, KCNMB2, KCNMB3, KCNMB4, KCNN1, KCNN2, KCNN3, KCNN4, KCNQ1, KCNQ2, KCNQ3, KCNQ4, KCNQ5, KCNS1, KCNS2, KCNS3, KCNT1, KCNT2, KCNV1, KCNV2, LOC100425888,
LOC703259, LOC715292, LOC719678, LRRC26, LRRC38, LRRC52, LRRC55, MCOLN1, MCOLN2, MCOLN3, MRPS6, OPRM1, P2RX1, P2RX2, P2RX3, P2RX4, P2RX5, P2RX6, P2RX7, PACC1, PIEZO1, PIEZO2, PKD1L3, PKD2, PKD2L1,
RYR1, RYR2, RYR3, SCN1A, SCN2B, SCNN1A, SCNN1B, SCNN1D, SCNN1G, SLC17A3, SLC17A7, SNAP25, TMC1, TMC2, TMC3, TMC4, TMC5, TMC6, TMC7, TMC8, TMEM150C, TMEM266, TMEM37, TMEM43, TMEM63A,
TMEM63B, TMEM63C, TMEM87A, TPCN1, TPCN2, TRAPPC1, TRPM2, TRPM4, TRPM5, TRPM8, TRPV1, TRPV4, TSPOAP1, TTYH1, TTYH2, TTYH3, VDAC1, VDAC2, VDAC3, ZACN, ZNF319
